PMC2955136__F3
Homo sapiens, Harmonizome dataset PFOCR Pathway Figure Associations 2024

Highly expressed proteins in MII oocytes (Pathway Figure Optical Character Recognition, )

Study: PMC2955136
Link: https://pfocr.wikipathways.org/figures/PMC2955136__F3.html
Set type: pathway
Association: protein-pathway associations extracted from figures in published literature
Measurement: association by literature curation

Genes (10):
NONO MAX RPA2 RELA SATB1 MAG POLD2 SAP30 CHD4 TH
